Organism: Homo sapiens
Source: Probes & Drugs

Targets (10):
- HTR3A (5-hydroxytryptamine receptor 3A): agonist, partial agonist; biochemical pActivity 4.7
- ALOX15 (arachidonate 15-lipoxygenase): biochemical pActivity 4.7
- HTR3C (5-hydroxytryptamine receptor 3C): biochemical pActivity 5.92; cellular pActivity 5.92
- CYP1A2 (cytochrome P450 family 1 subfamily A member 2): biochemical pActivity 4.5
- NFKB1 (nuclear factor kappa B subunit 1): biochemical pActivity 5.0
- CYP2C19 (cytochrome P450 family 2 subfamily C member 19): biochemical pActivity 4.6
- HTR3D (5-hydroxytryptamine receptor 3D): biochemical pActivity 5.92; cellular pActivity 5.92
- HTR3E (5-hydroxytryptamine receptor 3E): biochemical pActivity 5.92; cellular pActivity 5.92
- LMNA (lamin A/C): biochemical pActivity 5.25
- HTR3B (5-hydroxytryptamine receptor 3B): biochemical pActivity 5.92; cellular pActivity 5.92

Compound: PHENYLBIGUANIDE
